Organism: Homo sapiens
Source: Harmonizome dataset CTD Gene-Chemical Interactions
Set type: chemical
Association: gene-chemical associations by manual literature curation
Measurement: association by literature curation

Genes (12):
CASP9, MAPK1, DRD4, IL1B, JUN, CASP3, BCL2, DRD2, MAPK3, DRD3, TNF, CAT

Gene list: ropinirole
An indolone that has formula C16H24N2O. (Chemical Entities of Biological Interest Ontology, CHEBI_8888)
Link: http://ctdbase.org/detail.go?type=chem&acc=C046649
